# GTF2IRD1 (GTF2I repeat domain containing 1)

Organism: Homo sapiens
Source: ChEA3 tissue library, fibroblast
Content: genes co-expressed with the factor in samples of this tissue

Co-expressed genes (300):
CTD-2290C23.2, EIF5P1, TMEM14DP, RP11-771F20.1, KBTBD12, COL27A1, RP11-151F5.2, GSTT4, RP3-342P20.2, NCBP3, SMARCE1P1, HMGB1P45, DNAAF8, AOC4P, RP11-434D12.1, SPRYD3, RALBP1, SPDYE21, SLC11A1, RP11-305B6.1, RPS6P20, RP11-465N4.2, LENG9, RP11-701I24.1, F2RL3,
RP11-546B8.5, RPL21P112, RCVRN, DAZAP1, FUT1, RP11-3D23.1, HSD17B13, NPM1P33, GSTM4, CD28, RP11-464D20.2, DNAH9, PHKG1, FGF9, MAP1S, MTND1P15, FRMD4B, SLC7A9, AC006335.11, SLC8B1, LRRC3, AC008132.13, EFHC2, ZNF490, CRTAM,
CTC-329H14.1, ST8SIA3, AC110926.4, FAM153B, ZNF497, RP11-401E5.2, PTGR1, EIF5AP2, C2orf92, RP13-130D24.1, TMEM266, MAPT, NPM1P39, CYP2B6, MTCO1P25, CTRL, GAPDHP72, ELF5, AC074019.2, FUT8, HSPA8P7, RP11-162A23.5, ARHGEF18, DGCR5, AS3MT,
ZNF675, AC012454.4, ANKMY1, MRO, GNB1L, SIGLEC8, TSLIG3C, MRE11, RP11-475C16.1, FCAR, METTL15, VPS13D, PLEKHG3, RP5-994D16.12, TMEM14B, ATG10, RNF214, RP11-347C12.3, AGBL2, TIMM8B, BCL2L13, LRRC58, MLIP, C3orf62, CD300LG,
POMT2, HOXA5, ZNF446, CEACAM19, NLRC3, RP11-617J18.1, CFAP92, PIWIL2, CATSPERG, ZNF774, PLA2G2C, BICDL1, RP5-1198O20.5, SRP54-AS1, TBC1D30, CD160, AGPAT3, CD40LG, ANKRD23, AP003068.18, NDST4, ANKZF1, RP11-529H20.3, SRP72P2, MS4A7,
RIMKLA, NUCLEOLINP1, CATIP, BNIP3P1, MED18, RGR, GPAA1P2, RAX2, POTEI, DNAH2, TSGA13, NOS1, MRPS5, PTK2, SCAMP1, SV2C, HAMP, STK10, SPACA9, RABGGTA, FAM216B, RNF222, DNAJC27, UNC13D, OLA1P2,
GSDMB, KLHL33, GVINP1, PTENP1, MTF2, KLHL32, PLIN5, CTD-2014N11.1, STAP2, HBD, TKFC, SCAI, MAGEB3, HELB, YBX1P1, RP11-208P4.1, TINCR, ZNF394, CTSW, E2F6, ZNF783, ZNF580, RPL9P28, ERVMER34-1, AC016712.1,
ZNF530, PCYOX1, ACTG1P17, STRC, YBX1P10, ELMO1, ABHD1, USP22, LRRC43, RBM43, FAM221A, ZIK1, APBA3, TMED5, LPP, RP11-367E12.4, ST13P5, MTND1P10, RP11-257K9.8, TSPAN19, RUNDC1, CHN2, SEMA5A, PROSER2, SLC4A1APP1,
ESYT3, RP11-627K11.1, AC093698.1, KLHL42, SSX7, PKD2L2, GK5, NCMAP, GLRA3, SLC1A6, ACSM3, MPIG6B, AC108059.1, RPL19P18, FAM180B, ZNF793, MIXL1, MAPK8IP2, BCL2L14, CINP, POLR3A, GPR141, RHOH, ARRB1, ODCP,
CTD-2192J16.22, HLA-V, SSTR2, SPN, HDDC2, GPX6, PPP5D1P, RP5-1000K24.2, GPATCH8, TCEAL4, LY6G5B, LRRN2, RP11-849H4.2, RPL21P131, RP11-12A20.7, MYO19, PTMA, HNRNPA1P3, ZNF785, MED28P4, NPTXR, RP11-44F14.1, CBFA2T2, RPS6KA5, ACSL6,
COMMD10, TF, BCAS3, CA6, SULT2B1, ZNF516, NAA40, CD209, ITK, KIAA0930, CD22, RPS6KL1, CTC-479C5.12, VENTXP4, SRP68, RBM41, MLXIPL, KCNG4, FAM222B, LASP1NB, SDR42E1, CROCCP2, JMJD7-PLA2G4B, GNG4, MARCHF1,
PRKAR2B, FHIT, ZNF665, TCERG1L, CLEC3A, ISG20L2, C11orf68, SNAPC1, DMKN, ZNF445, ACTG1P18, PCDHGA6, UBE2L5, KCTD19, MPV17L, SYTL1, CRACR2A, TCF23, ATP1A4, ANKS3, COL9A1, ANKLE1, PCCA, VAV1, FAM227A
